Organism: Homo sapiens
Source: Probes & Drugs

Targets (6):
- CYP3A4 (cytochrome P450 family 3 subfamily A member 4): biochemical pActivity 4.85
- FTL (ferritin light chain): biochemical pActivity 4.6
- GAA (alpha glucosidase): biochemical pActivity 4.5
- CYP1A2 (cytochrome P450 family 1 subfamily A member 2): biochemical pActivity 4.85
- CYP2C19 (cytochrome P450 family 2 subfamily C member 19): biochemical pActivity 5.25
- CYP2C9 (cytochrome P450 family 2 subfamily C member 9): biochemical pActivity 6.1

Compound: PD229209
